Organism: Homo sapiens
Source: Enrichr library CellMarker Augmented 2021
Set type: marker genes of a cell type
Resource: http://biocc.hrbmu.edu.cn/CellMarker/

Genes (15):
- CD14 (CD14 molecule)
- CD68 (CD68 molecule)
- CYP3A7 (cytochrome P450 family 3 subfamily A member 7)
- FABP7 (fatty acid binding protein 7)
- FGFR3 (fibroblast growth factor receptor 3)
- GFAP (glial fibrillary acidic protein)
- ITGAM (integrin subunit alpha M)
- MBP (myelin basic protein)
- MPZ (myelin protein zero)
- MRPS22 (mitochondrial ribosomal protein S22)
- NEFL (neurofilament light chain)
- PDGFRA (platelet derived growth factor receptor alpha)
- PDGFRB (platelet derived growth factor receptor beta)
- PTPRC (protein tyrosine phosphatase receptor type C)
- VIM (vimentin)

Gene set: Glial cell:Undefined
